Organism: Saccharomyces cerevisiae S288C
Source: Gene Ontology annotations
Aspect: biological process
Evidence codes: IBA biological aspect of ancestor; IMP mutant phenotype; NAS non-traceable author statement

Genes annotated directly (4):
- LCD1 (Lcd1p): involved in, NAS PMID:29191911
- PSY2 (Psy2p): involved in, IBA
- MEC1 (protein kinase MEC1): involved in, NAS PMID:29191911
- HHO1 (histone H1): acts upstream of or within, IMP PMID:31821952

Complexes and other annotated entities (1):
- ATR-ATRIP DNA damage-sensing kinase complex: involved in, NAS PMID:29191911

Further genes annotated to more specific terms (11):
BDF1, CDC13, CDC28, HMO1, MPH1, PPH3, RTT109, SPP382, SRS2, STN1, TEN1

GO term: regulation of double-strand break repair
Any process that modulates the frequency, rate or extent of double-strand break repair.
Identifier: GO:2000779
Parent terms: is a regulation of DNA repair
Regulates: regulates double-strand break repair
Child terms with annotated genes: regulation of double-strand break repair via homologous recombination (4); negative regulation of double-strand break repair (4); positive regulation of double-strand break repair (8); regulation of double-strand break repair via nonhomologous end joining (9)
